Set: GOBP_MITOCHONDRION_LOCALIZATION
Species: Homo sapiens
Database: MSigDB 2026.2.Hs, GO biological process
Description: mitochondrion localization
Exact source: GO:0051646

Members (56):
BRAT1 MARK2 NEFH ARMCX2 MGARP KAT2A NEFL ARMCX6 ATCAY SYBU MARK1 KIFC2 RHOT2 MUL1 HAP1 CLUH UBB TRAK2 HSBP1 KIF1B PKD1 KIF5C MSTO1 MAP1S TLE6
PRKN MFN2 ARMC1 ARMCX3 TRAK1 FEZ1 RHOT1 LRRK2 MFN1 SPAST PLEC ARMC10 MTM1 EPCIP ZBED3 MAPT UXT HIF1A MYO19 ACTR10 KIF5A KIF5B OPA1 HDAC6 ARMCX1
DNM1L PLIN5 WASF1 ATP2A1 LRPPRC KIFBP
